Organism: Caenorhabditis elegans
Source: Gene Ontology annotations
Aspect: cellular component
Further genes annotated only to more specific terms: 326
Evidence codes: EXP inferred from experiment; IBA biological aspect of ancestor; IDA direct assay; IEA electronic annotation; ISS sequence or structural similarity; NAS non-traceable author statement

Genes annotated directly (109):
- zhp-4 (Zip homologous protein 4): located in, NAS PMID:29521627; EXP PMID:30379819; IEA
- usp-48 (Ubiquitin carboxyl-terminal hydrolase usp-48): located in, EXP PMID:31088904; IEA
- top-2 (DNA topoisomerase 2 top-2): is active in, IBA | located in, EXP PMID:27707787; IEA
- dyrb-1 (Dynein light chain roadblock): located in, IDA PMID:17908918
- ify-1 (Securin-like protein): located in, EXP PMID:23578927; IEA
- spe-44 (Transcription regulator spe-44): located in, EXP PMID:22570621; IEA
- fzy-1 (WD repeat-containing protein fzy-1): located in, EXP PMID:12498686; IEA
- baz-2 (Bromodomain adjacent to zinc finger domain protein 2): located in, EXP PMID:32103178; IEA
- egl-38 (Paired box protein 5 homolog): located in, EXP PMID:17021039; IEA
- dpy-26 (Condensin complex subunit dpy-26): located in, EXP PMID:11937488; EXP PMID:18198337; EXP PMID:8939869; IEA
- ceh-39 (Homeobox protein ceh-39): located in, EXP PMID:17720939; IEA
- sig-7 (Peptidyl-prolyl cis-trans isomerase sig-7): located in, EXP PMID:27541139; IEA
- smc-3 (Structural maintenance of chromosomes protein 3): located in, EXP PMID:12827206; IEA
- sep-1 (Separin homolog sep-1): located in, EXP PMID:17913784; EXP PMID:20116245; IDA (existence overlaps meiotic metaphase I; existence overlaps meiotic metaphase II) PMID:23401519; IEA
- pat-9 (C2H2-type domain-containing protein;Zinc finger protein pat-9): located in, EXP PMID:22616817; IEA
- lem-2 (LEM protein 2): located in, EXP PMID:16950114; IDA PMID:25653391; EXP PMID:32271860; IEA
- set-25 (Histone-lysine N-methyltransferase set-25): located in, EXP PMID:22939621; IEA
- plk-2 (Serine/threonine-protein kinase plk-2): located in, EXP PMID:22018921; EXP PMID:22018922; IEA
- hcp-4: colocalizes with, IDA (existence overlaps WBls:0000006; existence overlaps mitotic cell cycle) PMID:11402065
- him-3 (HORMA domain-containing protein): located in, IDA PMID:15342467; NAS PMID:32211899; IEA
- ubxn-3 (UBX domain-containing protein 3): located in, EXP PMID:26842564; IEA
- lab-1 (Long arms of the bivalent protein 1): located in, EXP PMID:18923084; EXP PMID:22927794; EXP PMID:29483514; EXP PMID:30921322; 1 more
- mei-1 (Meiotic spindle formation protein mei-1): located in, EXP PMID:12781129; EXP PMID:16338136; IEA
- sdc-1 (C2H2-type domain-containing protein;Zinc finger protein sdc-1): located in, EXP PMID:11937488; IEA
- prde-1 (piRNA biogenesis factor prde-1): located in, EXP PMID:24696457; IEA
- gsp-2 (Serine/threonine-protein phosphatase PP1-beta): located in, IDA PMID:12837290
- npp-10 (Nuclear pore complex protein Nup98): located in, EXP PMID:16950114; IEA
- pam-1 (Puromycin-sensitive aminopeptidase): located in, EXP PMID:20599902; IEA
- syp-4 (Synaptonemal complex protein 4): located in, EXP PMID:19798442; EXP PMID:21840865; EXP PMID:28346135; NAS PMID:32211899; 1 more
- smc-6 (Structural maintenance of chromosomes protein 6 homolog smc-6): located in, EXP PMID:20661436; IEA
- let-70 (Ubiquitin-conjugating enzyme E2 2): located in, EXP PMID:16628214; IEA
- atf-7 (Transcription factor atf-7): located in, EXP PMID:30789901; IEA
- cec-3 (Chromo domain-containing protein cec-3): located in, EXP PMID:24685137; IEA
- bir-1 (Chromosomal passenger complex protein bir-1): located in, EXP PMID:10983970; IEA
- plp-1 (Transcriptional activator plp-1): located in, EXP PMID:16267406; EXP PMID:19084000; IEA
- plk-1 (Serine/threonine-protein kinase plk-1): located in, EXP PMID:10660671; EXP PMID:22018922; IEA
- wrn-1 (ATP-dependent helicase wrn-1): is active in, IBA | located in, IDA PMID:15115755
- hpl-2 (Chromobox protein homolog hpl-2): located in, EXP PMID:11850401; EXP PMID:16890929; EXP PMID:16905130; EXP PMID:25467431; 2 more
- brc-2 (DNA repair protein brc-2): located in, EXP PMID:15798199; IEA
- gsp-3 (Serine/threonine-protein phosphatase PP1-gamma): located in, EXP PMID:16943775; IEA
- hcp-3 (Histone H3-like centromeric protein hcp-3): colocalizes with, IDA (existence overlaps WBls:0000006; existence overlaps mitotic cell cycle) PMID:11402065; IDA (existence overlaps meiotic cell cycle; part of oocyte) PMID:25919583
- dpy-28 (Condensin complex subunit 1): located in, EXP PMID:18198337; IEA
- szy-20 (SUZ domain-containing protein;Suppressor of zyg-1 protein 20): located in, EXP PMID:19081077; IEA
- klp-19 (Kinesin-like protein klp-19): located in, IDA PMID:15452142; IEA
- cpar-1 (Histone H3-like centromeric protein cpar-1): colocalizes with, IDA (existence overlaps meiosis I; part of oocyte; existence overlaps mitotic cell cycle; part of embryonic cell) PMID:25919583 | located in, EXP PMID:16273096; IEA
- mcm-4 (DNA replication licensing factor mcm-4): located in, EXP PMID:21146520; IEA
- sdc-2 (Sex determination and dosage compensation protein sdc-2): located in, EXP PMID:10364546; IEA
- dot-1.1 (Histone-lysine N-methyltransferase, H3 lysine-79 specific): located in, NAS PMID:23806335; IEA
- daf-3 (Smad protein daf-3): located in, EXP PMID:9334330; IEA
- pqm-1 (Zinc finger transcription factor pqm-1): located in, EXP PMID:30956009; IEA
- brd-1 (BRCA1-associated RING domain protein 1): located in, EXP PMID:16628214; EXP PMID:30383754; IEA
- his-24 (Histone 24): located in, EXP PMID:22083954; IEA
- mrg-1 (Mortality factor related protein 1): located in, EXP PMID:17215300; EXP PMID:31118512; IEA
- dpy-21 (Lysine-specific demethylase 9): located in, EXP PMID:14660541; EXP PMID:28867287; IEA
- lin-54 (CRC domain-containing protein;Protein lin-54): located in, EXP PMID:17075059; IEA
- dpy-27: located in, EXP PMID:19119011; EXP PMID:23028348; EXP PMID:7954812; EXP PMID:8939870; 1 more
- smo-1 (Small ubiquitin-related modifier): located in, EXP PMID:25475837; IEA
- mix-1: located in, EXP PMID:11914278; EXP PMID:15557118; EXP PMID:18198337; EXP PMID:19119011; 2 more
- gcna-1 (Germ cell nuclear acidic-1 protein): located in, EXP PMID:31839538; IEA
- zhp-3 (Zip homologous protein 3): located in, EXP PMID:15340062; EXP PMID:18949042; NAS PMID:29521627; EXP PMID:30379819; 1 more
- him-6 (RecQ-like DNA helicase blm-1): is active in, IBA | located in, IDA PMID:27011106; IEA
- bub-1 (Mitotic checkpoint serine/threonine-protein kinase bub-1): colocalizes with, IDA (existence overlaps WBls:0000006; existence overlaps metaphase) PMID:11402065
- htp-2 (HORMA domain-containing protein): located in, NAS PMID:32211899
- zhp-1 (Zip homologous protein 1): located in, NAS PMID:29521627; IEA
- syp-3 (Synaptonemal complex protein 3): located in, NAS PMID:32211899; IEA
- sgo-1 (Shugoshin): located in, EXP PMID:18923084; IEA
- syp-5 (ING domain-containing protein;PH domain-containing protein): located in, NAS PMID:32211899
- knl-1 (Outer kinetochore KNL1 complex subunit knl-1): located in, IDA PMID:18936247
- mel-28 (Protein mel-28): located in, EXP PMID:16950114; EXP PMID:16950115; EXP PMID:27341616; IEA
- zfp-1 (Zinc finger protein zfp-1): located in, EXP PMID:23263989; NAS PMID:23806335; IEA
- lem-3 (Ankyrin repeat and LEM domain-containing protein 1 homolog): located in, EXP PMID:29463814; IEA
- mes-4 (Histone-lysine N-methyltransferase mes-4): located in, IDA PMID:12077420; IEA
- swsn-2.2 (SWI/SNF chromatin-remodeling accessory subunit 2): located in, EXP PMID:26739451; IEA
- air-2 (Aurora/IPL1-related protein kinase 2): located in, EXP PMID:18923084; EXP PMID:23684975; EXP PMID:25475837; EXP PMID:9852156; 1 more
- tank-1 (Poly): located in, EXP PMID:19104912; IEA
- scc-2 (Nipped-B-like protein scc-2): located in, IDA PMID:21856158; IEA
- ama-1 (DNA-directed RNA polymerase II subunit RPB1): located in, IDA PMID:17291483; EXP PMID:27541139; IEA
- smc-4 (Structural maintenance of chromosomes protein 4): located in, EXP PMID:11914278; IEA
- htp-3 (HORMA domain-containing protein): located in, NAS PMID:32211899
- rsr-2 (SRRM2 protein homolog rsr-2): located in, EXP PMID:23754964; IEA
- zhp-2 (Zip homologous protein 2): located in, NAS PMID:29521627; IEA
- rec-8 (Meiotic recombination protein rec-8): located in, EXP PMID:11940606; EXP PMID:14499625; EXP PMID:21856158; IDA (existence overlaps male meiosis II; existence overlaps meiotic anaphase II) PMID:23401519; 1 more
- rmh-1 (RecQ-mediated genome instability protein 1 homolog): located in, IDA PMID:27011106; IEA
- cra-1 (N-terminal acetyltransferase B complex subunit NAA25 homolog): located in, EXP PMID:25768301; IEA
- mys-1 (Histone acetyltransferase Tip60 homolog): located in, IDA PMID:28794203
- scc-1 (Sister chromatid cohesion protein 1): located in, EXP PMID:12808038; EXP PMID:12827206; IEA
- bet-1 (Bromodomain-containing protein bet-1): located in, IDA PMID:20181741; IEA
- uvs-1 (UV-stimulated scaffold protein A homolog): is active in, IBA | located in, ISS; IEA
- msh-5 (MutS protein homolog 5): located in, EXP PMID:29521627; EXP PMID:30379819; IEA
- capg-1 (Condensin complex subunit capg-1): located in, EXP PMID:19119011; EXP PMID:23684975; IEA
- scc-3 (Cohesin subunit scc-3): located in, EXP PMID:12827206; EXP PMID:14499625; IEA
- trr-1 (Transcription-associated protein 1): located in, EXP PMID:15068795; IDA PMID:28794203; IEA
- him-1 (Structural maintenance of chromosomes protein 1): located in, EXP PMID:12827206; EXP PMID:21856158; IEA
- top-1 (DNA topoisomerase 1): located in, EXP PMID:16943775; IEA
- gsp-4 (Serine/threonine-protein phosphatase PP1-delta): located in, EXP PMID:16943775; IEA
- gtf-2H5 (General transcription and DNA repair factor IIH subunit TFB5): located in, EXP PMID:34824371; IEA
- htp-1 (HORMA domain-containing protein): located in, NAS PMID:32211899; IEA
- cdk-1 (Cyclin-dependent kinase 1): colocalizes with, IDA PMID:20053678 | located in, IEA
- syp-2 (Biogenesis of lysosome-related organelles complex 1 subunit 1): located in, NAS PMID:32211899
- set-6 (Histone-lysine N-methyltransferase set-6): located in, EXP PMID:32103178; IEA
- smc-5 (Structural maintenance of chromosomes protein 5): located in, EXP PMID:20661436; IEA
- dvc-1 (DNA-dependent metalloprotease dvc-1): located in, EXP PMID:23042605; IEA
- kle-2 (Condensin-2 complex subunit kle-2): located in, EXP PMID:16094371; EXP PMID:19119011; IEA
- brc-1 (Breast cancer type 1 susceptibility protein homolog;RING-type E3 ubiquitin transferase BRCA1): located in, EXP PMID:16628214; EXP PMID:30383754; IEA
- hda-1 (Histone deacetylase 1): located in, EXP PMID:32934238; IEA
- sdc-3 (Zinc finger protein sdc-3): located in, EXP PMID:11937488; EXP PMID:14660541; EXP PMID:9056777; IEA
- mbk-2 (Dual specificity tyrosine-phosphorylation-regulated kinase mbk-2): located in, IDA PMID:12967564
- toe-2 (Target of ERK kinase mpk-1): located in, EXP PMID:24961802; IEA
- pax-2 (Paired box protein 2 homolog): located in, EXP PMID:17021039; IEA

Genes annotated directly: is active in, IBA (6):
- atl-1 (Serine/threonine-protein kinase ATR;non-specific serine/threonine protein kinase)
- cin-4 (DNA topoisomerase-like protein cin-4)
- K02F3.12 (Putative ATP-dependent DNA helicase Q1)
- pch-2 (Putative pachytene checkpoint protein 2)
- R05D3.12 (DNA topoisomerase 2;Putative DNA topoisomerase 2, mitochondrial)
- rcq-5 (ATP-dependent DNA helicase)

Genes annotated directly: located in, IEA (124):
- B0310.2 (C2H2-type domain-containing protein;Putative zinc finger protein B0310.2)
- bra-1 (MYND-type domain-containing protein)
- bra-2 (MYND-type domain-containing protein)
- C09H5.7 (Serine/threonine-protein phosphatase)
- C23H4.6 (AAA_23 domain-containing protein;RecF/RecN/SMC N-terminal domain-containing protein)
- cec-1 (Chromo domain-containing protein cec-1)
- cec-2 (Chromo domain-containing protein)
- cec-6 (Chromo domain-containing protein)
- coh-1 (Rad21/Rec8-like protein C-terminal eukaryotic domain-containing protein;Rad21_Rec8 domain-containing protein)
- cus-2 (17S U2 SnRNP complex component HTATSF1)
- ekl-4 (DNA methyltransferase 1-associated protein 1)
- F20D6.9 (Histone H2A/H2B/H3 domain-containing protein)
- F25B3.4 (Serine/threonine-protein phosphatase)
- F52H3.6 (Serine/threonine-protein phosphatase)
- hasp-1 (non-specific serine/threonine protein kinase)
- hil-1 (Histone H1.X)
- hil-2 (Histone H1.2)
- hil-3 (Histone H1.3)
- hil-4 (Histone H1.4)
- hil-5 (Histone H1.5)
- hil-6 (Putative histone H1.6)
- hil-8 (H15 domain-containing protein)
- his-1 (Histone H4)
- his-10 (Histone H4)
- his-11 (Histone H2B 1)
- his-12 (Histone H2A)
- his-13 (Histone H3)
- his-14 (Histone H4)
- his-15 (Histone H2B 1)
- his-16 (Histone H2A)
- his-17 (Histone H3)
- his-18 (Histone H4)
- his-19 (Histone H2A)
- his-2 (Histone H3)
- his-20 (Histone H2B 2)
- his-21 (Histone H2A)
- his-22 (Histone H2B 2)
- his-25 (Histone H3)
- his-26 (Histone H4)
- his-27 (Histone H3)
- his-28 (Histone H4)
- his-29 (Histone H2B 1)
- his-3 (Histone H2A)
- his-30 (Histone H2A)
- his-31 (Histone H4)
- his-32 (Histone H3)
- his-33 (Histone H2A)
- his-34 (Histone H2B 1)
- his-35 (Histone H2A)
- his-37 (Histone H4)
- his-38 (Histone H4)
- his-4 (Histone H2B 2)
- his-40 (Histone H3)
- his-41 (putative histone H2B 3)
- his-42 (Histone H3)
- his-43 (Histone H2A)
- his-44 (Histone H2B 1)
- his-45 (Histone H3)
- his-46 (Histone H4)
- his-47 (Histone H2A)
- his-48 (putative histone H2B 4)
- his-49 (Histone H3)
- his-5 (Histone H4)
- his-50 (Histone H4)
- his-51 (Histone H2A)
- his-52 (Histone H2B 2)
- his-53 (Histone H2A)
- his-54 (Histone H2B 2)
- his-55 (Histone H3)
- his-56 (Histone H4)
- his-57 (Histone H2A)
- his-58 (putative histone H2B 4)
- his-59 (Histone H3)
- his-6 (Histone H3)
- his-60 (Histone H4)
- his-61 (Histone H2A)
- his-62 (putative histone H2B 4)
- his-63 (Histone H3)
- his-64 (Histone H4)
- his-65 (Histone H2A)
- his-66 (putative histone H2B 4)
- his-67 (Histone H4)
- his-68 (Histone H2A)
- his-69 (Putative histone H3.3-like type 3)
- his-7 (Histone H2A)
- his-70 (Histone H3.3-like type 1)
- his-71 (Histone H3.3 type 1)
- his-72 (Histone H3.3 type 2)
- his-73 (Histone H2A/H2B/H3 domain-containing protein)
- his-74 (Histone H3.3-like type 2)
- his-8 (Histone H2B 2)
- his-9 (Histone H3)
- htas-1 (Histone H2A)
- ints-8 (INTegrator complex Subunit homolog)
- JC8.7 (Zinc finger, CCHC-type)
- kbp-3 (Kinetochore-binding protein 3)
- lin-61 (Protein lin-61)
- mcm-3 (DNA replication licensing factor MCM3)
- mcm-5 (DNA replication licensing factor mcm-5)
- met-1 (Histone-lysine N-methyltransferase)
- met-2 (Histone-lysine N-methyltransferase met-2)
- mus-101 (BRCT domain-containing protein)
- nse-4 (Non-structural maintenance of chromosomes element 4)
- pal-1 (Homeobox protein pal-1)
- pbrm-1 (Bromo domain-containing protein;HMG box domain-containing protein)
- pph-1 (Serine/threonine-protein phosphatase)
- prpf-4 (Serine/threonine-protein kinase PRP4 homolog)
- ran-1 (GTP-binding nuclear protein ran-1)
- rfc-3 (Replication factor C subunit 3)
- sel-13 (Zinc finger protein 830)
- set-1 (Histone-lysine N-methyltransferase set-1;SET domain-containing protein)
- set-11 (SET domain-containing protein)
- set-12 (SET domain-containing protein)
- set-23 (putative histone-lysine N-methyltransferase set-23)
- set-4 (Histone-lysine N-methyltransferase Suv4-20)
- set-8 (SET domain-containing protein)
- spo-11 (DNA topoisomerase (ATP-hydrolyzing);Meiotic recombination protein spo-11)
- swd-2.1 (Anaphase-promoting complex subunit 4-like WD40 domain-containing protein)
- T16G12.7 (Serine/threonine-protein phosphatase)
- taf-12 (Transcription initiation factor TFIID subunit 12)
- uad-2 (Chromo domain-containing protein)
- Y40B1B.7 (Coiled-coil domain-containing protein 86)
- ZC155.2 (Histone H2A/H2B/H3 domain-containing protein)
- ZK354.9 (Serine/threonine-protein phosphatase)

Genes annotated directly: located in, ISS; IEA (10):
- helq-1 (Helicase POLQ-like)
- hmg-3 (FACT complex subunit ssrp1-B)
- hmg-4 (FACT complex subunit SSRP1-A)
- htz-1 (Histone H2A.V)
- mre-11 (Double-strand break repair protein mre-11)
- rad-50 (DNA repair protein rad-50;Zinc-hook domain-containing protein)
- sahd-1 (Deoxynucleoside triphosphate triphosphohydrolase sahd-1)
- smrd-1 (SWI/SNF-related matrix-associated actin-dependent regulator of chromatin subfamily A containing DEAD/H box 1 homolog)
- spt-16 (FACT complex subunit spt-16)
- trul-1 (E3 ubiquitin-protein ligase trul-1)

Complexes and other annotated entities (4):
- ZFP-1(AF10)/DOT-1 complex: located in, NAS PMID:23806335
- ZHP-1-ZHP-2 complex: located in, NAS PMID:29521627
- ZHP-3-ZHP-4 meiotic pro-crossover complex: located in, NAS PMID:29521627
- Synaptonemal complex: located in, NAS PMID:32211899

GO term: chromosome
A structure composed of a very long molecule of DNA and associated proteins (e.g. histones) that carries hereditary information.
Identifier: GO:0005694
Parent terms: is a intracellular membraneless organelle
Child terms with annotated genes: nuclear chromosome (96); chromatin (318); condensed chromosome (141); condensin complex (10); sex chromosome (11); origin recognition complex (5); replication fork (27); polytene chromosome (2); cohesin complex (7); autosome (5); Rad17 RFC-like complex (1); Ctf18 RFC-like complex (2); RecQ family helicase-topoisomerase III complex (5); site of DNA damage (18); chromosomal region (107)
